mitochondrial complex III deficiency nuclear type 9
Homo sapiens, Alliance of Genome Resources disease annotations

A mitochondrial complex III deficiency that has material basis in homozygous mutation in the UQCC3 gene on chromosome 11q12.

Identifier: DOID:0080118
Synonyms: MC3DN9
Parent terms: is a mitochondrial complex III deficiency
Evidence codes: IAGP association of genotype and phenotype

Associated genes (1):
- UQCC3 (ubiquinol-cytochrome c reductase complex assembly factor 3): implicated, IAGP
